# Processive synthesis on the lagging strand

Organism: Homo sapiens
Source: Harmonizome dataset Reactome Pathways 2014
Set type: pathway

Genes (16):
- RPA1 (replication protein A1)
- POLD2 (DNA polymerase delta 2, accessory subunit)
- LIG1 (DNA ligase 1)
- FEN1 (flap structure-specific endonuclease 1)
- POLA1 (DNA polymerase alpha 1, catalytic subunit)
- POLD1 (DNA polymerase delta 1, catalytic subunit)
- POLA2 (DNA polymerase alpha 2, accessory subunit)
- PRIM1 (DNA primase subunit 1)
- PCNA (proliferating cell nuclear antigen)
- APEX1 (apurinic/apyrimidinic endodeoxyribonuclease 1)
- PRIM2 (DNA primase subunit 2)
- POLD4 (DNA polymerase delta 4, accessory subunit)
- POLD3 (DNA polymerase delta 3, accessory subunit)
- DNA2 (DNA replication helicase/nuclease 2)
- RPA3 (replication protein A3)
- RPA2 (replication protein A2)

Link: http://www.reactome.org/PathwayBrowser/#/R-HSA-69183
